RAI14
Homo sapiens, Enrichr library huMAP

Set type: proteins that physically interact with the named protein or belong to its complex
Resource: http://proteincomplexes.org/

Genes (20):
MYO5C, MYO5A, ACTG1, TWF1, MPRIP, CFL1, SPTBN1, PPP1CB, ABLIM1, SSH2, COBL, CORO1B, SORBS2, MYO5B, CORO1C, ARHGAP21, CFL2, AFAP1, NEXN, PALM2AKAP2
